Organism: Rattus norvegicus
Source: Gene Ontology annotations
Aspect: molecular function
Evidence codes: IBA biological aspect of ancestor; IEA electronic annotation

Genes annotated directly (2):
- RNase_MRP: enables, IEA
- Rpp40: contributes to, IBA

GO term: ribonuclease MRP activity
Catalysis of the site-specific cleavage of RNA by a catalytic RNA-mediated mechanism; substrates include the A3 site in the ITS1 of pre-rRNA.
Identifier: GO:0000171
Synonyms: RNase MRP
Parent terms: is a RNA endonuclease activity; is a hydrolase activity, acting on ester bonds
